GO term: Schwann cell migration
Species: Rattus norvegicus
Database: Gene Ontology annotations
Description: The orderly movement of a Schwann cell from one site to another. A Schwann cell is a glial cell that ensheathes axons of neuron in the peripheral nervous system and is necessary for their maintenance and function.
Identifier: GO:0036135
Parent terms: is a glial cell migration
Aspect: biological process
Evidence codes: ISO sequence orthology

Genes annotated directly (2):
- Pi4ka (phosphatidylinositol 4-kinase alpha): acts upstream of or within, ISO
- Pmp22 (peripheral myelin protein 22): acts upstream of or within, ISO
